Gene set: regulation of proteolysis (GO:0030162)
Species: Caenorhabditis elegans
Database: WormEnrichr library Coexpression Predicted GO Biological Process 2018
Set type: genes predicted for the term from their co-expression with genes already linked to it

Genes (157):
acl-14, acl-9, act-2, air-1, ari-2, arl-8, arv-1, asd-1, atg-18, bath-41, blos-4, bud-31, C04B4.2, C55B6.1, ccz-1, cdc-25.1, cdc-42, cdk-1, cdk-4, cdk-7, cdl-1, ced-2, ced-4, cfim-1, cfp-1,
cic-1, cks-1, cpna-3, cpsf-4, crn-4, cutc-1, cyb-1, cyb-2.1, cyb-2.2, cyb-3, cyy-1, daf-18, dhfr-1, dlc-1, dpy-30, dsbn-1, dscc-1, dvc-1, ensa-1, evl-18, F56F11.4, fath-1, fem-2, fem-3, fndc-1,
fsn-1, gfl-1, gld-3, gtf-2E1, gtf-2H2C, hel-1, his-74, hrpa-1, jmjd-2, kbp-1, lag-1, let-49, let-70, let-92, lin-37, lin-54, mag-1, mbk-2, mcm-7, mdf-2, meg-1, meg-2, mei-1, mex-5, mex-6,
mif-3, mig-32, mrg-1, mvb-12, npp-18, npp-19, npp-22, nyn-2, otub-1, pal-1, pap-1, pas-6, pbs-2, pbs-7, pcn-1, pfn-1, pgm-3, pie-1, pig-1, pigv-1, pkc-3, plin-1, pos-1, pph-6, pqn-51,
prel-1, prps-1, prx-14, psf-1, puf-6, pyk-1, rad-23, rad-51, raga-1, ran-1, ran-4, rbm-22, rei-1, rfc-3, rnp-4, rpa-2, rpn-3, rpn-7, rpt-1, rpt-4, rpt-5, rsp-4, rsp-6, sam-4, sand-1,
saps-1, snap-1, snpn-1, snr-4, spcs-2, spn-4, srdf-3, ssup-72, sup-17, sur-6, T13F2.2, tba-1, tbp-1, tdpt-1, tram-1, tsp-12, ubc-18, ubc-9, ubh-2, unc-61, usip-1, vps-29, vps-39, xpo-1, xpo-2,
Y57G11C.33, zen-4, zer-1, zipt-1, zipt-11, ztf-8, zyg-11
